# RNA absent from cell during cellular response to magnesium starvation

Organism: Schizosaccharomyces pombe
Source: PomBase single-locus phenotype annotations

A cell phenotype in which the amount of RNA measured in a cell when the cell is subject to magnesium starvation is lower than normal. Total RNA or a specific RNA may be affected.

Genes whose perturbation gives this phenotype (1):
- fil1 (zf-GATA type transcription factor): fil1delta (deletion, quantitative PCR) PMID:33970532

Identifier: FYPO:0007791
Synonyms: RNA absent from cell during cellular response to magnesium starvation during vegetative growth; RNA absent from cell during magnesium depletion; RNA absent from cell during magnesium deprivation; RNA absent from cell during magnesium starvation; transcripts absent from cell during cellular response to magnesium starvation; undetectable RNA level during cellular response to magnesium starvation
Parent terms: is a RNA absent from cell during vegetative growth
